PMC3154935__F4
Homo sapiens, Harmonizome dataset PFOCR Pathway Figure Associations 2024

Influence of Stochastic Gene Expression on the Cell Survival Rheostat after Traumatic Brain Injury (Pathway Figure Optical Character Recognition, )

Study: PMC3154935
Link: https://pfocr.wikipathways.org/figures/PMC3154935__F4.html
Set type: pathway
Association: protein-pathway associations extracted from figures in published literature
Measurement: association by literature curation

Genes (20):
ANGPT1, RGS3, EGF, OGA, STAT1, PXN, JAK2, SRC, STAT3, ADAM10, FGF1, CAMK4, GRB2, CRK, BAD, MOS, SRF, ARAF, CXCR4, SDCBP
